Compound: p-benzoquinone
Species: Homo sapiens
Database: DSigDB
Evidence: PubChem bioassay activity

Targets (8):
- RGS12 (regulator of G protein signaling 12)
- APOBEC3G (apolipoprotein B mRNA editing enzyme catalytic subunit 3G): IC50_Mean 36.1 uM
- CCR6 (C-C motif chemokine receptor 6)
- TDP1 (tyrosyl-DNA phosphodiesterase 1): Potency 10.0 uM
- GNAI1 (G protein subunit alpha i1)
- HKDC1 (hexokinase domain containing 1)
- NFE2L2 (NFE2 like bZIP transcription factor 2): Ratio Potency (uM) 24.4603 uM; Potency 47.3079 uM
- OPRM1 (opioid receptor mu 1)
